Organism: Homo sapiens
Source: miEAA, miRTarBase mature

microRNAs (5):
- hsa-miR-124-3p
- hsa-miR-155-5p
- hsa-miR-18a-3p
- hsa-miR-615-3p
- hsa-miR-93-3p

microRNA set: FAM120A
